Gene set: Orbital lymphoma
Species: Homo sapiens
Database: Enrichr library Rare Diseases AutoRIF Gene Lists
Set type: genes associated with a disease
Resource: https://amp.pharm.mssm.edu/geneshot/

Genes (16):
- ABO (ABO, alpha 1-3-N-acetylgalactosaminyltransferase and alpha 1-3-galactosyltransferase)
- C2 (complement C2)
- C3 (complement C3)
- CCND1 (cyclin D1)
- CD22 (CD22 molecule)
- CD4 (CD4 molecule)
- CD52 (CD52 molecule)
- CEACAM1 (CEA cell adhesion molecule 1)
- CEL (carboxyl ester lipase)
- EFS (embryonal Fyn-associated substrate)
- MSN (moesin)
- NODAL (nodal growth differentiation factor)
- PTEN (phosphatase and tensin homolog)
- RAN (RAN, member RAS oncogene family)
- REN (renin)
- VIP (vasoactive intestinal peptide)
